# right lung alveolus

Organism: Mus musculus
Source: Alliance of Genome Resources curated wild-type expression
Aspect: anatomical structure

Genes expressed here (1):
- Pdlim7 (PDZ and LIM domain 7): (TS26, knock-in reporter) PMID:24278323

Further genes annotated to more specific terms (1):
- Foxa1 (forkhead box A1)

Identifier: EMAPA:35997
Parent terms: is a lung alveolus; part of right lung alveolar system
Child terms with annotated genes: right lung accessory lobe alveolus (1)
